# chemical compound accumulation: increased (L-glutamate(1-))

Organism: Saccharomyces cerevisiae S288C
Source: Saccharomyces Genome Database phenotype annotations

Genes whose perturbation gives this phenotype (1):
- AAT2 (aspartate transaminase AAT2): null, classical genetics, nitrogen starvation, 10-fold increase in the level of glutamate in the nitrogen-starved null mutant PMID:33397945

Parent terms: is a chemical compound accumulation: increased
